PMC9811798-12859 2022 5114 MOESM2 ESM.xlsx-Supplementary Table S2-SCZ2-Supplementary Table S2 Significant Genes Identified By OWC aSPU GATES sumSTAAR And GW In SCZ2 Data MASTL
Homo sapiens, Enrichr library Rummagene kinases

Study: PMC9811798
Set type: gene sets mined from supplementary tables of open-access papers
Resource: https://rummagene.com/

Genes (487):
ABCB1, ABCB9, ABT1, ACTR5, ADAMTSL3, AKAP6, AKT3, ALAS1, ALDOA, ALK, AMBRA1, ANAPC7, ANKRD44, ANP32E, AP3B2, APH1A, ARFGAP2, ARHGAP1, ARL3, ARL6IP4, ARNT, ARPC3, AS3MT, ASPHD1, ATF6B,
ATG13, ATP13A1, ATP2A2, ATP6V1G2, ATPAF2, ATXN7, BAG5, BAK1, BANK1, BAP1, BCL11B, BOLL, BORCS7, BRD2, BTBD18, BTN1A1, BTN2A1, BTN2A2, BTN2A3P, C2, C4A, C4B, C4B_2, CA14, CACNA1C,
CACNA1I, CACNA2D3, CACNB2, CARMIL1, CCDC134, CCHCR1, CDC25C, CDH13, CDSN, CENPM, CEP170, CFAP206, CFB, CHADL, CHRM4, CHRNA2, CHRNA3, CHRNA5, CHRNB4, CIART, CILP2, CKB, CLCN3, CLIC1, CLP1,
CNNM2, CNOT1, CNOT7, CNTN4, CNTN5, CNTNAP2, COA8, COQ10B, CORO7, CPB2, CPEB1, CPNE7, CREB3L1, CSMD1, CSTPP1, CTNNA2, CTNNA3, CTNND1, CTSK, CUL3, CUTA, CYP17A1, CYP21A1P, CYP21A2, CYP2D6,
CYP2D7, DDAH2, DDX39B, DGKI, DGKZ, DLGAP1, DMAP1, DNAH1, DNAJC19, DOC2A, DOP1A, DOP1B, DPP6, DPYD, DRC3, DRD2, DSTYK, DXO, ECM1, EEF1A2, EFHD1, EHMT2, EMX1, EP300, EPHX2,
ESAM, ETF1, F2, FAM216A, FAM53C, FANCL, FES, FEZF1, FOXO3, FOXP1, FURIN, FXR1, GABBR2, GALNT10, GALNT18, GAPT, GATAD2A, GID4, GIGYF2, GLI1, GLIS3, GLT8D1, GLYCTK, GMIP, GNL3,
GPD1L, GPM6A, GRAMD1B, GRIA1, GRID1, GRM3, GTF2A1, H1-1, H1-2, H1-4, H1-5, H1-6, H2AC12, H2AC4, H2AC7, H2AC8, H2BC1, H2BC11, H2BC13, H2BC5, H3C13, H3C14, H3C15, H3C2, H4C1,
H4C11, H4C12, H4C13, H4C14, H4C15, H4C16, H4C2, H4C3, H4C4, H4C5, H4C6, H4C8, H4C9, HAPLN4, HARBI1, HCN1, HFE, HIRIP3, HLA-DMA, HLA-DMB, HLA-DOA, HLA-DOB, HLA-DQA1, HLA-DQA2, HLA-DQB1,
HLA-DQB2, HLA-DRB1, HLA-DRB3, HLA-DRB4, HLA-DRB5, HPF1, HSPA1A, HSPA1B, HSPA1L, HSPA8, HSPA9, HSPD1, HSPE1, HYKK, IFT81, IGSF9B, IL20RB, IMMP2L, INHBC, INHBE, INO80E, IP6K3, IREB2, ITIH1, ITIH3,
ITIH4, ITPR3, KCNB1, KCNJ13, KCNN3, KCTD13, KDM3B, KDM4A, KIF20B, KIFC1, KLC1, KLF12, KMT2E, KMT5A, L3MBTL2, LEMD2, LETM2, LIMA1, LPP, LRMDA, LRP1, LRP1B, LRP4, LRRN3, LSM2,
LST1, LTA, LTB, LY6G6C, MACROD2, MAD1L1, MAGI2, MAIP1, MAMDC2, MARK3, MARS2, MAU2, MCHR1, MDK, MED19, MGAT3, MICA, MICB, MOB4, MOG, MPHOSPH9, MPIG6B, MRPS21, MRTFA, MSANTD2,
MSH5, MSL2, MTRFR, MUSTN1, MYO16, MZF1, NAB2, NAGA, NALF1, NCR3, NDUFA13, NDUFA6, NEK1, NEK4, NELFE, NELL1, NEMP1, NEU1, NFATC3, NFKBIL1, NGEF, NKAIN1, NKAPL, NMB, NPAS3,
NRGN, NRXN3, NT5C2, NT5DC2, NTM, OGFOD2, OPCML, OR10A4, OR2B2, OR2D2, OTUD7B, PBRM1, PBX4, PCCB, PDE4D, PELI2, PGBD1, PGBD2, PGM3, PHETA2, PHF1, PHF7, PITPNA, PITPNM2, PLA2G15,
PLCL1, PLEKHO1, POM121L2, PPARGC1A, PPDPF, PPM1F, PPM1M, PPP1CC, PPP1R13B, PPP1R16B, PPP2R3A, PPP4C, PPTC7, PRKCE, PRKD1, PRKG1, PRKN, PRPF3, PRRG2, PRSS16, PSMA4, PSMB8, PSMB9, PSORS1C2, PTGIS,
PTK6, PTPRF, PTPRT, RAD9B, RBBP5, RBFOX1, RBMS3, REEP2, RERE, RFT1, RFTN2, RGS6, RILPL2, RPL13, RPS19BP1, RRAS, RWDD2A, RYR3, SAPCD1, SATB2, SBNO1, SCAF1, SCGN, SDCCAG8, SEC11A,
SELENOH, SEPTIN3, SETD6, SF3B1, SFMBT1, SFXN2, SFXN5, SH3RF1, SHISA8, SKIC2, SLC17A1, SLC17A2, SLC17A3, SLC17A4, SLC32A1, SLC39A8, SLC44A4, SLC45A1, SLC67A2, SMDT1, SMG6, SMIM45, SNAP91, SNORC, SNX19,
SORCS2, SOX5, SPATS2L, SPCS1, SPG7, SREBF2, SRMS, SRPK2, SRR, STAG1, STAT6, STIMATE, STOX1, SUFU, SUGP1, SYNGAP1, TAOK2, TAP1, TAP2, TARS2, TBX6, TCF4, TENM3, THOC5, THOC7,
TJAP1, TLCD3B, TLR9, TM6SF2, TMEM132D, TMEM174, TMEM219, TMX2, TNF, TNFRSF13C, TNXA, TNXB, TOM1L2, TRANK1, TRAPPC3L, TRIM38, TRIM8, TRMT61A, TRPM6, TSHZ2, TSSK6, TWF2, TYW5, UBE2M, UNC13C,
UQCC2, UQCC5, VARS1, VPS29, VPS45, VRK2, VSIG2, VWA7, WBP1L, WBP2NL, WDR73, WDR82, WHR1, WWOX, XRCC3, YJEFN3, YPEL4, ZBTB12, ZBTB9, ZDHHC2, ZDHHC5, ZFP57, ZFYVE21, ZKSCAN3, ZKSCAN4,
ZKSCAN8, ZNF184, ZNF322, ZNF365, ZNF408, ZNF536, ZNF592, ZNF804A, ZSCAN12, ZSCAN2, ZSCAN26, ZSWIM6
